# ADGRA1 IDG GPCR ARCHS4 coexpression

Organism: Homo sapiens
Source: Enrichr library ARCHS4 IDG Coexp
Set type: genes whose expression correlates most with the named gene across public RNA-seq samples
Resource: http://amp.pharm.mssm.edu/archs4

Genes (299):
ABAT, ACOT7, ACTL6B, ADAM11, ADCY1, ADGRB1, ADGRB2, ADGRL1, ADORA1, AGAP2, AGAP3, AK5, AKAP6, ANKRD24, APBA1, APBB1, APC2, APLP1, ARHGDIG, ARHGEF4, ARHGEF9, ARNT2, ASPNAT, ASTN1, ATCAY,
ATL1, ATP1A3, ATP1B2, ATP2B2, ATP2B3, ATP6V0E2, B3GAT1, B4GAT1, BAALC, BMERB1, BRINP1, BRSK1, BRSK2, BSN, CA11, CABP1, CACNG3, CACNG7, CADM3, CADM4, CALM1, CALM3, CALY, CAMK2A, CAMK2B,
CAMK2N1, CAMKK1, CAMKV, CASKIN1, CCK, CDH22, CDK5R1, CDK5R2, CELF3, CELF4, CEND1, CERS1, CHD5, CHN1, CHRM1, CHST1, CLIP3, CLSTN1, CLSTN3, CNTNAP1, CORO2B, CPLX1, CPLX2, CPNE6, CRHR1,
CSPG5, CTNNA2, CTNND2, CTXN1, DCLK1, DDN, DIRAS1, DIRAS2, DLG4, DLGAP1, DNAJC6, DNM1, DOCK3, DUSP8, DYNC1I1, ELAVL3, ENC1, ENHO, ENO2, EPB41L1, EVI5L, FAIM2, FAM131B, FAM163B, FAM219A,
FBXL16, FBXO44, FXYD6, GABBR1, GABBR2, GABRD, GALNT17, GDAP1L1, GDF1, GDI1, GNAO1, GOLGA7B, GPR162, GPRC5B, GRIN1, HABP4, HAPLN4, HCN2, HPCA, HPCAL4, HSPA12A, IDS, INA, INSYN1, IQSEC3,
JPH3, JPH4, KCNA2, KCNC1, KCNH3, KCNJ10, KCNJ4, KCNJ9, KCNQ2, KCNS1, KCNT1, KIAA0513, KIF1A, KIF3C, KIF5A, KIF5C, KLC1, KNDC1, LGI3, LHFPL4, LINGO1, LMTK3, LRRC4B, LRTM2, LY6H,
LYNX1, MAP1A, MAP2, MAP3K10, MAPK8IP1, MAPK8IP2, MAPRE3, MAPT, MCF2L, MGAT3, MGAT5B, MT3, MTSS2, MTURN, NACAD, NAPB, NCAM1, NCAN, NCDN, NCS1, NDFIP1, NDRG2, NDRG4, NFASC, NGEF,
NLGN3, NMNAT2, NPTXR, NRGN, NRN1, NRSN2, NRXN2, NSG2, NTM, NYAP1, OLFM1, PACSIN1, PALM, PAQR6, PCDHGC5, PCSK1N, PDZD4, PGBD5, PHF24, PHYHIP, PIANP, PLEKHB1, PNMA3, PNMA8A, PNMA8B,
PODXL2, PPP2R2C, PPP2R5B, PRKAR1B, PRKCG, PRRT1, PRRT2, PSD, PSD2, PSD3, PTPRN2, RAB3C, RAB6B, RAP1GAP, RAPGEF4, RASGRF1, RBFOX1, RCAN2, REEP2, RIMS3, RIMS4, RNF112, RP5-1187M17.10, RPH3A, RTN1,
RTN3, RUNDC3A, SCAMP5, SCD5, SCN2B, SCN3B, SEPTIN3, SEPTIN5, SEZ6L2, SHC3, SHISA7, SLC12A5, SLC17A6, SLC17A7, SLC22A17, SLC25A22, SLC25A23, SLC6A17, SLC6A7, SLC8A2, SMIM10L2A, SNAP25, SNAP91, SNCB, SNPH,
SOHLH1, SPARCL1, SPTBN4, SRCIN1, STMN3, STMN4, STX1A, STX1B, STXBP1, SULT4A1, SV2A, SV2B, SVOP, SYN1, SYN2, SYNGR1, SYNGR3, SYP, SYT1, SYT11, TAGLN3, TCEAL6, TERF2IP, THRA, TMEM130,
TMEM151A, TMEM151B, TMEM178A, TMEM179, TMEM59L, TMOD2, TPPP, TSPAN7, TTBK1, TTC9B, TUBA1A, TUBB2A, TUBB4A, UBE2QL1, UCHL1, UNC13A, UNC5A, VAMP2, VSNL1, VXN, WASF1, YWHAH, ZCCHC12, ZDHHC22
